autosomal dominant distal hereditary motor neuronopathy 11
Danio rerio, Alliance of Genome Resources disease annotations

An autosomal dominant distal hereditary motor neuronopathy that is characterized by juvenile or young-adult onset of distal limb muscle weakness and atrophy mainly affecting the lower limbs, resulting in gait instability and walking difficulties and that has material basis in heterozygous mutation in the SPTAN1 gene on chromosome 9q34.

Identifier: DOID:0081400
Synonyms: DHMN11; distal hereditary motor neuronopathy 11; distal hereditary motor neuropathy type 11; HMND11
Parent terms: is a autosomal dominant distal hereditary motor neuronopathy
Evidence codes: IEA electronic annotation

Associated genes (1):
- sptan1 (spectrin alpha, non-erythrocytic 1): implicated via orthology, IEA based on SPTAN1 (Hsa)
